# Negative Regulation of Phosphate Metabolic Process (GO:0045936)

Organism: Homo sapiens
Source: Enrichr library GO Biological Process 2026
Set type: genes annotated to a Gene Ontology biological process
Resource: http://www.geneontology.org/

Genes (10):
- EPM2A (EPM2A glucan phosphatase, laforin)
- ANKLE2 (ankyrin repeat and LEM domain containing 2)
- INHBA (inhibin subunit beta A)
- PLEK (pleckstrin)
- PGR (progesterone receptor)
- SIRT1 (sirtuin 1)
- AMDHD2 (amidohydrolase domain containing 2)
- INPP5K (inositol polyphosphate-5-phosphatase K)
- DYNLL1 (dynein light chain LC8-type 1)
- INHA (inhibin subunit alpha)
